Fanconi anemia complementation group D2
Rattus norvegicus, Alliance of Genome Resources disease annotations

A Fanconi anemia that has material basis in compound heterozygous or homozygous mutation in the FANCD2 gene on chromosome 3p25.

Identifier: DOID:0111083
Synonyms: FA4; FACD; FAD2; FANCD; FANCD2; Fanconi anemia, complementation group D
Parent terms: is a autosomal recessive disease; is a Fanconi anemia
Evidence codes: IEA electronic annotation

Associated genes (1):
- Fancd2 (FA complementation group D2): implicated via orthology, IEA based on FANCD2 (Hsa), Fancd2 (Dme), Fancd2 (Mmu)
